Organism: Homo sapiens
Source: miEAA, miRPathDB GO Molecular function mature

microRNAs (2):
hsa-miR-211-5p, hsa-miR-4755-5p

microRNA set: mitogen-activated protein kinase p38 binding
